# Otopalatodigital syndrome type 2

Organism: Homo sapiens
Source: Orphanet rare diseases and associated genes

A severe form of otopalatodigital syndrome spectrum disorder, and is characterized by dysmorphic facies, severe skeletal dysplasia affecting the axial and appendicular skeleton, extraskeletal anomalies (including malformations of the brain, heart, genitourinary system, and intestine) and poor survival.

Associated genes (1):
- FLNA (filamin A): disease-causing germline mutation(s) (gain of function), PMID:20301567

Identifier: ORPHA:90652
Parent terms: is a Otopalatodigital syndrome spectrum disorder; is a Branchial arch or oral-acral syndrome; is a Malformation syndrome with odontal and/or periodontal component; is a Syndrome or malformation associated with head and neck malformations; is a Multiple congenital anomalies/dysmorphic syndrome-intellectual disability; is a Rare syndromic genetic deafness; is a Genetic multiple congenital anomalies/dysmorphic syndrome-intellectual disability; is a Genetic branchial arch or oral-acral syndrome; is a Genetic syndrome or malformation associated with head and neck malformations
